Curated Gene Ontology annotations of one organism
Evidence codes: ISS sequence or structural similarity

mitochondrial inner membrane (cellular component, GO:0005743)
- MT-CYB (Cytochrome b): located in, ISS

Organism: Dipodomys microps
